Organism: Homo sapiens
Source: miEAA, GO Annotations indirect mature

microRNAs (31):
hsa-miR-4772-3p, hsa-miR-652-3p, hsa-miR-3652, hsa-miR-4726-3p, hsa-miR-6722-5p, hsa-miR-155-5p, hsa-miR-6501-5p, hsa-miR-6838-3p, hsa-miR-6741-3p, hsa-miR-1304-3p, hsa-miR-4638-5p, hsa-miR-484, hsa-miR-4430, hsa-miR-6840-3p, hsa-miR-7977, hsa-miR-24-3p, hsa-miR-1915-3p, hsa-miR-3155b, hsa-miR-3155a, hsa-miR-4423-5p, hsa-miR-1307-3p, hsa-miR-6890-3p, hsa-miR-4781-3p, hsa-miR-136-5p, hsa-miR-6764-5p,
hsa-miR-31-3p, hsa-miR-3135b, hsa-miR-744-3p, hsa-miR-4284, hsa-miR-370-3p, hsa-miR-6893-3p

microRNA set: nuclear polyadenylation-dependent mRNA catabolic process (GO:0071042)
